Organism: Homo sapiens
Source: Gene Ontology annotations
Aspect: cellular component
Further genes annotated only to more specific terms: 5921
Evidence codes: HDA high-throughput direct assay; IBA biological aspect of ancestor; IDA direct assay; IEA electronic annotation; IMP mutant phenotype; IPI physical interaction; ISS sequence or structural similarity; NAS non-traceable author statement; TAS traceable author statement

Genes annotated directly (549):
- RPL5: part of, IDA PMID:15314173
- ATP1A1: part of, IDA PMID:22797923
- MYSM1: part of, IPI with KIF11, RBM10, KAT2B PMID:17707232
- NASP: part of, IDA (part of chromatin organization) PMID:14718166; IDA (part of DNA replication-dependent chromatin assembly) PMID:14718166
- PAM16: part of, IDA PMID:19564938; IDA PMID:20053669
- RAD54L: part of, IMP PMID:16990250
- PALB2: part of, IDA PMID:26833090
- TAF6 (TATA-box binding protein associated factor 6): part of, IMP PMID:15641800
- SLC12A7: part of, IDA PMID:28246125
- VPS72: part of, IDA PMID:14966270
- OGT: part of, IDA PMID:26678539
- ACTL7A: part of, IDA PMID:21278383
- CARD17P: part of, IDA PMID:15383541; IEA
- COL6A1: part of, IPI with COL6A2 PMID:18400749
- USP7: part of, IDA PMID:26678539
- PEX11B: part of, IDA PMID:17408615; IDA PMID:20826455
- PRKAR1A: part of, IDA; IDA PMID:25097019
- HCFC1: part of, IDA PMID:23629655
- CALM2: part of, IDA PMID:19855925
- WARS1: part of, IMP PMID:22504299
- SUGT1: part of, IDA PMID:23184943
- WASF2: part of, IDA PMID:25097019
- ERLIN2: part of, IDA PMID:18468998; IEA
- FAM86C1P: part of, IDA PMID:23349634
- HSP90AA1: part of, IDA PMID:23349634; IBA; IEA
- TOP2A: part of, IDA PMID:16611985
- CHD8: part of, IDA PMID:18378692
- ACTN4: part of, IDA PMID:11948184
- CHAF1B: part of, IDA (part of DNA replication-dependent chromatin assembly) PMID:14718166
- SNTA1: part of, IDA PMID:18591664
- CRYAA: part of, IDA PMID:16303126
- COMMD2: part of, IDA PMID:37172566; IEA
- ASF1A: part of, IDA (part of chromatin organization) PMID:14718166; IDA (part of DNA replication-dependent chromatin assembly) PMID:14718166
- ITCH (itchy E3 ubiquitin protein ligase): part of, IDA PMID:24790097
- CCDC93: part of, IDA PMID:37172566
- KAT2B: part of, IDA PMID:15273251; IPI with KIF11, RBM10, MYSM1 PMID:17707232
- PARP1: part of, IDA PMID:22504299; IDA PMID:25378300
- DGKH: part of, IDA PMID:12810723
- RIPK2: part of, IMP PMID:11432859; IDA PMID:11536016; IDA PMID:15383541; IDA PMID:21887730
- ZC4H2: part of, IDA PMID:30177510
- MYO5B: part of, IDA PMID:17462998
- COMMD9: part of, IDA PMID:37172566; IEA
- METTL21A: part of, IDA PMID:23349634; IBA; IEA
- P3H1: part of, ISS PMID:15044469
- STK3: part of, IDA PMID:19962960
- IKZF1: part of, IMP PMID:15491138; IDA PMID:23071339
- COQ5: part of, IDA PMID:25152161
- RBMY1C (RNA binding motif protein Y-linked family 1 member C): part of, IMP PMID:10749975
- CXCR4: part of, IDA (part of monocyte) PMID:19665027; IMP PMID:25612609
- F2RL2: part of, IDA PMID:16458856
- ACTL6A: part of, HDA PMID:16217013
- RPL3: part of, IDA PMID:23349634
- CCDC22: part of, IDA PMID:37172566
- CFTR: part of, IDA PMID:17462998
- SMARCC2: part of, HDA PMID:16217013
- XRCC6: part of, IDA PMID:22504299; IEA
- MYH9: part of, IDA PMID:12421915
- UBXN6: part of, IDA PMID:21822278
- MAGED1: part of, IDA PMID:15930293
- UBE2V1: part of, IDA PMID:22797923
- PSEN1: part of, IMP PMID:10508860; IEA
- MAP3K5: part of, IMP PMID:11096076
- COMMD10: part of, IDA PMID:37172566; IEA
- RGP1: part of, IDA PMID:23091056
- KIF24: part of, IDA PMID:24421332
- NOMO2: part of, IDA PMID:20538592
- TMEM102: part of, IDA PMID:23620790
- CFAP263: part of, IDA; IDA PMID:25074808
- ZBTB17: part of, IDA PMID:19160485
- PYCARD: part of, IDA (part of dendritic cell) PMID:22267217; IEA
- PPM1E: part of, IDA PMID:11864573
- SNTB1: part of, IDA PMID:18468998
- TGM3: part of, IDA PMID:5038456
- Q6Q795: part of, IDA PMID:16534844
- ARHGAP33: part of, IDA PMID:20873783
- GPX4: part of, IMP PMID:17630701
- YWHAQ: part of, IDA PMID:22797923; IEA
- FBXW7 (F-box and WD repeat domain containing 7): part of, IDA PMID:17873522
- EZR: part of, IDA PMID:25097019
- COMMD7: part of, IDA PMID:37172566; IEA
- HSP90B1: part of, IDA PMID:23349634
- CAT: part of, IPI with CAT PMID:21976670
- RADIL: part of, IDA PMID:26780829
- COMMD4: part of, IDA PMID:37172566; IEA
- DDB1: part of, IDA PMID:25970626; IMP PMID:28437394
- ILDR1 (immunoglobulin like domain containing receptor 1): part of, IDA PMID:15381095
- NEDD4: part of, IDA PMID:17116753
- DMD: part of, IDA PMID:18468998
- TRIAP1: part of, IDA PMID:23931759
- CRYBG3: part of, IDA PMID:25097019
- TECPR1: part of, NAS PMID:25484072
- NCOA3: part of, IMP PMID:11823864; IDA PMID:19917671
- DTNA: part of, IDA PMID:18468998
- SNCA: part of, IMP PMID:31034892
- TRIP4: part of, IDA PMID:20873783
- CLTC: part of, IDA PMID:21266579
- NPPC: part of, IDA PMID:16870210
- RILP: part of, IDA PMID:19564404; IEA
- RAB11A: part of, IDA PMID:17462998
- GOPC: part of, IDA PMID:18468998
- NOD2: part of, IDA PMID:21887730
- FRMPD4: part of, IDA PMID:22074847
- CKAP5: part of, IDA PMID:18468998
- COMMD1: part of, IDA PMID:37172566; IEA
- CLU: part of, IDA (part of seminal fluid; part of cell surface; part of sperm) PMID:17567961; TAS (part of extracellular region) PMID:25051234; IDA PMID:9228033
- IKZF4 (IKAROS family zinc finger 4): part of, IMP PMID:15491138
- DFFA: part of, IDA PMID:11371636
- HYPK: part of, IDA PMID:17947297
- ZFYVE9: part of, IMP PMID:15231848
- TFCP2: part of, IDA PMID:11003662; IDA PMID:15273251; IMP PMID:16263792
- BRCA2: part of, IDA PMID:26833090; IDA PMID:9774970
- UBE2D1: part of, IDA PMID:22797923
- NCLN: part of, IDA PMID:20538592
- PTPN1: part of, IDA PMID:28246125
- NAE1: part of, IDA PMID:12740388
- EPPIN: part of, IDA (part of seminal fluid; part of cell surface; part of sperm) PMID:17567961
- HMGB2: part of, IDA PMID:11909973
- FERRY3: part of, IPI with CRYZL1, PPP1R21, GATD1, TBCK PMID:37267905
- DAZ3: part of, IDA PMID:10857750
- BLM: part of, IDA PMID:10359700
- CRB2: part of, IDA PMID:20299451; IBA; IEA
- NCOA2: part of, IMP PMID:15641800
- PGLYRP3: part of, IDA PMID:16354652
- ERCC6L2: part of, IDA PMID:20873783
- SNU13: part of, IDA PMID:17636026
- PLCB3: part of, IDA PMID:18468998
- MBP: part of, IDA PMID:19855925
- BCL2: part of, IMP PMID:15733859
- VPS29: part of, IDA PMID:28892079; IDA PMID:37172566
- VPS26C: part of, IDA PMID:28892079; IDA PMID:37172566
- MPP4: part of, IDA PMID:15914641
- TANK: part of, IDA PMID:25861989
- NEK6: part of, IDA PMID:20873783
- NEK2: part of, IMP PMID:10880350
- ACR: part of, IDA PMID:7521127
- TLE6: part of, IMP PMID:26537248
- CD74: part of, IDA (part of monocyte) PMID:19665027
- MIER3: part of, IDA PMID:28046085; IEA
- INSC: part of, IDA PMID:16458856; IMP PMID:22074847
- ASF1B: part of, IDA (part of chromatin organization) PMID:14718166; IDA (part of DNA replication-dependent chromatin assembly) PMID:14718166
- KHDRBS1: part of, IDA PMID:10332027; IDA PMID:10749975
- CD9: part of, IDA (part of platelet) PMID:15344881
- RELB: part of, IDA PMID:20873783
- ADSL (adenylosuccinate lyase): part of, IDA PMID:16973378
- INCENP: part of, IDA PMID:16239925
- XRCC5: part of, IDA PMID:22504299
- RAD23A: part of, IMP PMID:26296656
- KHDRBS3: part of, IDA PMID:10332027; IDA PMID:10749975
- NPR3: part of, IDA PMID:16870210
- RFTN1: part of, IDA PMID:21266579
- PHB2: part of, IDA PMID:21328542
- AR: part of, IDA PMID:18468998
- CRK: part of, IPI with ABL1 PMID:12384576
- OLFM4: part of, IMP PMID:16566923
- GRWD1: part of, IDA PMID:23349634
- MLLT10: part of, IDA PMID:15851025
- HSPH1: part of, IDA PMID:23349634
- PCM1: part of, IDA PMID:24421332
- SYK: part of, IDA PMID:23071339; IEA
- PCP4: part of, IDA PMID:19106096
- PEX5: part of, IDA PMID:19584060
- NPPB: part of, IDA PMID:16870210; IDA PMID:23382219
- HNF1A: part of, IDA PMID:11980910; IEA
- AKT1: part of, IDA PMID:20878056; IDA PMID:23223530
- DGKI: part of, IDA PMID:21119615
- FAM86B1 (family with sequence similarity 86 member B1 (gene/pseudogene)): part of, IBA; IEA
- P4HB: part of, IDA PMID:24415753
- LAMTOR5: part of, IDA PMID:12773388
- GGA3: part of, IDA PMID:17116753
- SNTB2: part of, IDA PMID:18468998
- SNX4 (sorting nexin 4): part of, IDA PMID:9819414
- OOEP: part of, IDA PMID:26537248; IBA
- KRT5: part of, IPI with KRT14 PMID:1694855
- TRMT112: part of, IDA PMID:18539146
- CLDN1: part of, IDA PMID:25849148; IDA (part of endothelial cell of umbilical vein) PMID:26607202
- PPIA: part of, IDA PMID:12218175
- SET: part of, IDA PMID:11909973
- CARD16: part of, IDA PMID:11536016; IDA PMID:11821383; IDA PMID:15383541; IDA PMID:16920334; 1 more
- FKBP8: part of, IMP PMID:15733859
- CHAF1A: part of, IDA (part of DNA replication-dependent chromatin assembly) PMID:14718166
- GDF11: part of, IDA PMID:24019467
- NUFIP1 (nuclear FMR1 interacting protein 1): part of, IDA PMID:17636026
- GATAD2B: part of, HDA PMID:16217013
- ESR1 (estrogen receptor 1): part of, IMP PMID:11595744; IDA PMID:20080953
- RAB7A: part of, IDA PMID:19564404
- OXA1L: part of, IDA PMID:17936786
- DUSP29: part of, IDA PMID:21543850
- UGGT2: part of, IDA PMID:23349634
- ERCC5: part of, IDA PMID:26833090
- ATG5: part of, NAS PMID:25484072; IEA
- F7: part of, IPI PMID:28105277
- PKN2: part of, IDA PMID:23223530
- SNX2: part of, IDA PMID:9819414
- SERF1A: part of, IMP PMID:31034892
- HAND2: part of, IDA PMID:15486975
- ACVR2B: part of, IDA PMID:24019467
- APP: part of, IPI with APP PMID:18568035; IPI with APP, APP PMID:18568035; IDA PMID:9228033
- KDM1A: part of, IDA PMID:24217620
- PRDX3: part of, IDA PMID:20873783
- FAM86B2: part of, IDA PMID:23349634; IBA; IEA
- TAF4: part of, IMP PMID:15641800
- RAB3GAP1: part of, IDA PMID:24891604
- IFT80: is active in, IEA
- RIC1: part of, IDA PMID:23091056
- POLG: part of, IDA PMID:25378300
- UBR5: part of, IDA PMID:18076571
- SOD1: part of, IDA PMID:17324120; IEA
- AHR (aryl hydrocarbon receptor): part of, IMP PMID:15641800
- SERPINA5: part of, IDA PMID:7521127; IDA (part of seminal fluid) PMID:8665956
- ACTB: part of, IDA PMID:11687588; HDA PMID:16217013; IDA PMID:24415753
- LY6G5B: part of, IDA PMID:17008713
- VSIG4: part of, IPI with C3 PMID:17051150
- LBH: part of, IDA PMID:20587334
- ACTA2: part of, IDA PMID:18468998
- ARHGAP29: part of, IDA PMID:26780829
- RBMX: part of, IDA PMID:10749975
- OGG1: part of, IDA PMID:19506022
- LY6G6D: part of, IDA PMID:17008713; IEA
- PALS1: part of, IDA PMID:15914641; IEA
- ARHGEF2: part of, IDA PMID:21887730
- HSPA1A: part of, IDA PMID:23349634
- MBD3: part of, HDA PMID:16217013; IEA
- SRCAP: part of, IDA PMID:14966270
- PDGFRA: part of, IDA PMID:24190966
- PRAM1 (PML-RARA regulated adaptor molecule 1): part of, IDA PMID:20873783
- LY6G5C: part of, IDA PMID:17008713; IEA
- ATG12: part of, NAS PMID:25484072; IEA
- MDM2: part of, IMP PMID:11718560; IMP PMID:15314173; IMP PMID:16479015; IDA PMID:17310983; 1 more
- IFITM3: part of, IDA PMID:28246125
- TSC1: part of, IDA PMID:10585443
- LAPTM5 (lysosomal protein transmembrane 5): part of, IDA PMID:17116753
- DAZ4: part of, IDA PMID:10857750
- PGLYRP4: part of, IDA PMID:16354652
- CDKN2A: part of, IDA PMID:9529249
- SNX1: part of, IDA PMID:9819414
- POLRMT: part of, IDA (existence overlaps cellular response to glucose starvation) PMID:23283301; IDA (existence overlaps cellular response to glucose starvation) PMID:29445193; IEA
- SEM1: part of, IDA PMID:26833090
- GNAT3: part of, IDA PMID:18468998
- PRKAR2A (protein kinase cAMP-dependent type II regulatory subunit alpha): part of, IDA PMID:25097019
- GGA1: part of, IMP PMID:12668765; IMP PMID:12679809; IMP PMID:12767220
- ZBTB16: part of, IMP PMID:10980608
- DCAF7: part of, IDA PMID:21328542
- CTU2: part of, IDA PMID:19017811
- RBM39 (RNA binding motif protein 39): part of, IMP PMID:28437394
- SKIL: part of, IDA PMID:23610558
- GIGYF1: part of, IDA PMID:20878056
- GPSM1: part of, IDA PMID:16458856; IDA PMID:22074847
- CASP4: part of, IDA PMID:16920334
- CAVIN3 (caveolae associated protein 3): part of, IDA PMID:24013648
- CORO1A (coronin 1A): part of, IDA PMID:11094157
- VRK2: part of, IDA PMID:22572157
- RBBP6: part of, IDA PMID:20873783
- STX2: part of, IDA PMID:22226963
- CEP250 (centrosomal protein 250): part of, IMP PMID:10880350
- MIER1: part of, IDA PMID:28046085; IEA
- PRELID1 (PRELI domain containing 1): part of, IDA PMID:23931759
- DAZL: part of, IDA PMID:10857750
- KSR1: part of, IDA PMID:22572157
- SRRT: part of, IDA PMID:23793891
- RGS11 (regulator of G protein signaling 11): part of, IDA PMID:18468998
- RABEP1: part of, IMP PMID:12767220
- RBM4B: part of, IDA PMID:15840172
- DFFB: part of, IDA PMID:11371636
- ARHGEF7: part of, IDA PMID:11864573
- TCF3: part of, IDA PMID:12435739
- GOLT1B: part of, IDA PMID:28246125
- SKI: part of, IDA PMID:23610558
- RYR2: part of, IDA PMID:18468998; IEA
- AKAP10: part of, IDA PMID:25097019
- DNM1L: part of, IDA PMID:17408615; IDA PMID:18353969
- METTL22 (methyltransferase 22, Kin17 lysine): part of, IDA PMID:23349634; IEA
- STAP1: part of, IDA PMID:18468998
- CHEK1: part of, IDA PMID:26296656
- ZC3H18: part of, IDA PMID:23793891
- HIRA: part of, IDA (part of chromatin organization) PMID:14718166
- TES: part of, IDA PMID:21278383
- COMMD5: part of, IDA PMID:37172566; IEA
- STK4: part of, IDA PMID:19962960
- RASSF2: part of, IDA PMID:19962960
- UBE2D2: part of, IDA PMID:22797923
- EPB41: part of, IDA PMID:16060676; IMP PMID:20109190
- NCOA1: part of, IMP PMID:15641800
- HEMK2: part of, IDA PMID:18539146
- FRMPD1: part of, IMP PMID:22074847
- TRIM28 (tripartite motif containing 28): part of, IDA PMID:17512541; IEA
- PTPN11: part of, IMP PMID:17562706
- FOXO3: part of, IDA (existence overlaps cellular response to glucose starvation) PMID:23283301; IDA (existence overlaps cellular response to glucose starvation) PMID:29445193; IEA
- KIN: part of, IDA PMID:23349634
- MTMR9 (myotubularin related protein 9): part of, IDA PMID:22647598
- PTN: part of, IDA PMID:20873783
- COL6A2: part of, IPI with COL6A1 PMID:18400749
- SH3GLB1: part of, IDA PMID:19805544; IEA
- SIRT3: part of, IDA (existence overlaps cellular response to glucose starvation) PMID:23283301; IDA (existence overlaps cellular response to glucose starvation) PMID:29445193
- GPSM2 (G protein signaling modulator 2): part of, IDA PMID:16458856; IMP PMID:22074847
- HSP90AB1: part of, IMP PMID:10543959; IDA PMID:10811660; IDA PMID:23349634; IBA; 1 more
- GTF2F1 (general transcription factor IIF subunit 1): part of, IMP PMID:12732728
- CFHR5: part of, IMP PMID:23487775
- NPM1: part of, IDA PMID:19160485
- EEF1AKMT3: part of, IDA PMID:23349634; IBA; IEA
- GCH1: part of, IDA PMID:11087823
- FEN1: part of, IDA PMID:25378300
- PTGES3: part of, IMP PMID:10543959; IMP PMID:10811660
- HSPA1B: part of, IDA PMID:23349634
- METTL21C: part of, IDA PMID:23349634; IEA
- STT3B: part of, IDA PMID:28246125
- IPO4 (importin 4): part of, IDA (part of chromatin organization) PMID:14718166; IDA (part of DNA replication-dependent chromatin assembly) PMID:14718166
- BIRC5: part of, IDA PMID:12773388
- RIPK3: part of, IDA PMID:22817896
- CBX5: part of, IDA PMID:19617346
- NUMA1: part of, IMP PMID:20109190; IDA PMID:22074847
- GRB10: part of, IDA PMID:20878056
- BCL10 (BCL10 immune signaling adaptor): part of, IDA PMID:14695475; IDA PMID:16280327; IDA (part of dendritic cell) PMID:22267217; IEA
- DAZAP1: part of, IDA PMID:10857750
- CUL4B (cullin 4B): part of, IDA PMID:25970626
- CRB1: part of, IDA PMID:15914641; IBA; IEA
- CLEC12B: part of, IMP PMID:17562706
- CCP110: part of, IDA PMID:24421332
- TOLLIP: part of, IDA PMID:10854325; IEA
- CAV1: part of, IDA PMID:21822278; IDA PMID:24013648; IEA
- CNTFR: part of, IDA PMID:7681218
- TBP: part of, IMP PMID:15641800
- RBM10 (RNA binding motif protein 10): part of, IPI with KIF11, MYSM1, KAT2B PMID:17707232
- AMFR (autocrine motility factor receptor): part of, IDA PMID:23382219
- ERLIN1: part of, IDA PMID:18468998; IEA
- RASIP1: part of, IDA PMID:26780829
- F5: part of, NAS PMID:12524220
- CLDN3: part of, IDA PMID:25849148
- UBA3: part of, IDA PMID:12740388
- CDCA8: part of, IDA PMID:16239925
- RAD52: part of, IDA PMID:19506022
- ANKRA2: part of, IDA PMID:20873783
- LY6G6C: part of, IDA PMID:17008713; IBA; IEA
- PPP1CC (protein phosphatase 1 catalytic subunit gamma): part of, IMP PMID:10880350
- E2F1: part of, IDA PMID:23629655
- H3-3A: part of, IDA PMID:14718166
- CDKN1A (cyclin dependent kinase inhibitor 1A): part of, IDA PMID:22869755
- RARA: part of, IDA PMID:19917671; IDA PMID:20080953
- SNX17: part of, IDA PMID:23382219
- TRAF6: part of, IDA PMID:23776175; IEA
- RIPK1: part of, IDA PMID:22817896; IEA
- DAZ2: part of, IDA PMID:10857750
- DAZ1: part of, IDA PMID:10857750
- PPM1F: part of, IDA PMID:11864573
- TP53: part of, IMP PMID:15629713; IDA PMID:17310983; IDA PMID:9529249
- XPO6: part of, IDA PMID:28246125
- IRAK1: part of, IDA PMID:10854325; IEA
- H4C1: part of, IDA (part of chromatin organization) PMID:14718166; IDA (part of DNA replication-dependent chromatin assembly) PMID:14718166
- S100A1: part of, NAS PMID:14638689
- RCC1 (regulator of chromosome condensation 1): part of, IDA PMID:11336674
- RAB3GAP2: part of, IDA PMID:24891604
- SMARCE1: part of, HDA PMID:16217013
- F11R (F11 receptor): part of, IDA (part of platelet) PMID:15344881
- CDC42: part of, IDA PMID:20873783
- EMC1: part of, IDA PMID:28246125
- PSMG3: part of, IEA; ISS PMID:17707236
- COMMD6: part of, IDA PMID:37172566; IEA
- CAVIN1: part of, IDA PMID:24013648
- SEMG1: part of, IDA (part of seminal fluid) PMID:17567961
- DHX9: part of, IDA PMID:11687588
- MIER2: part of, IDA PMID:28046085; IEA
- SMAD2 (SMAD family member 2): part of, IMP PMID:15231848
- IKBKG: part of, IDA PMID:11113112
- MYC: part of, IDA PMID:17873522; IDA PMID:19160485
- POLB: part of, IDA PMID:25378300
- AICDA: part of, IPI with exosome (RNase complex) PMID:21255825
- DOT1L (DOT1 like histone lysine methyltransferase): part of, IDA PMID:15851025
- OTX2: part of, IDA PMID:20530484
- PRKDC: part of, IMP PMID:22504299
- UGGT1: part of, IDA PMID:23349634
- ZNF10: part of, IDA PMID:17512541
- DESI1: part of, IDA PMID:29666234
- NKX2-5: part of, IDA PMID:26926761
- HSPD1: part of, IDA PMID:21328542; IDA PMID:23349634
- IKZF5: part of, IMP PMID:15491138
- CNNM4: part of, IDA PMID:15840172
- ERVK-6: part of, IDA PMID:10557333; IMP PMID:10980608
- PTPN6: part of, IMP PMID:17562706
- OCLN: part of, IDA (part of endothelial cell of umbilical vein) PMID:26607202
- CEP76: part of, IDA PMID:24421332
- BMP2: part of, IDA PMID:31800957
- EXOG: part of, IDA PMID:25378300
- NR3C1: part of, IDA PMID:26593036
- COMMD3: part of, IDA PMID:37172566; IEA
- ALB: part of, IDA PMID:16283771
- RNF168: part of, IDA PMID:24217620
- CD19: part of, IDA PMID:23071339
- PLEKHA2 (pleckstrin homology domain containing A2): part of, IDA PMID:19786618
- COX11: part of, IDA PMID:15840172
- COQ4: part of, IDA PMID:25152161
- COMMD8: part of, IDA PMID:37172566; IEA
- HSPA5: part of, IDA PMID:23349634
- UBQLN4: part of, IDA PMID:29666234
- ABL1: part of, IPI with CRK PMID:12384576
- ALS2: part of, IDA PMID:15247254
- AKAP7: part of, IDA PMID:25097019
- IFITM2: part of, IDA PMID:28246125
- MEF2C: part of, IDA PMID:15486975
- PSEN2: part of, IDA PMID:9632714
- SMAD7: part of, IDA PMID:23610558; IEA
- PEX3: part of, IDA PMID:18174172
- CHD4: part of, HDA PMID:16217013; IEA
- STAT1: part of, IDA PMID:26479788
- SCP2: part of, IDA PMID:19584060
- UTRN: part of, IDA PMID:18468998; IEA
- RBBP4: part of, IDA (part of chromatin organization) PMID:14718166; IDA (part of DNA replication-dependent chromatin assembly) PMID:14718166; HDA PMID:16217013
- TNF: part of, TAS (part of extracellular region; part of central nervous system) PMID:24966471; TAS (part of membrane; part of microglial cell; part of membrane; part of astrocyte; part of membrane) PMID:24966471
- PEX19: part of, IDA PMID:18174172
- F8 (coagulation factor VIII): part of, IPI PMID:23616213
- TRA2B: part of, IDA PMID:10749975
- PSMG4: part of, IEA; ISS PMID:17707236
- PECAM1: part of, IDA (part of endothelial cell of umbilical vein) PMID:26607202
- EEF2KMT: part of, IDA PMID:23349634; IBA; IEA
- H2BC9: part of, IDA PMID:26479788
- USP10: part of, IDA PMID:25861989
- SMAD6: part of, IDA PMID:23610558
- SASH1: part of, IMP PMID:23776175
- TBX5: part of, IDA PMID:26926761
- ARF1: part of, IMP PMID:12668765; IEA
- METTL23: part of, IDA PMID:23349634; IEA
- BRCA1 (BRCA1 DNA repair associated): part of, IDA PMID:9774970
- FOXP3: part of, NAS PMID:16903909
- CRYAB: part of, IDA PMID:16303126; IDA PMID:20587334
- TFAM: part of, IDA (existence overlaps cellular response to glucose starvation) PMID:29445193
- NPPA: part of, IDA PMID:16870210
- RNF220: part of, IDA PMID:30177510
- HDAC2: part of, HDA PMID:16217013; IDA PMID:28046085
- VCL: part of, IDA PMID:9700171
- SMAD1: part of, IDA PMID:23610558
- HNRNPU: part of, IDA PMID:11909954; IDA PMID:19617346; IDA PMID:8174554; IDA PMID:9204873
- KRT14: part of, IPI with KRT5 PMID:1694855
- HMGCL: part of, IDA PMID:12464283
- HNRNPC: part of, IDA PMID:11687588; HDA PMID:16217013
- STIP1: part of, IDA PMID:23349634
- SOX9: part of, IDA PMID:20530484
- LTBP1 (latent transforming growth factor beta binding protein 1): part of, IDA PMID:12429738
- BCL3: part of, IDA PMID:16280327
- SMARCA4: part of, HDA PMID:16217013
- ETFBKMT: part of, IDA PMID:23349634
- MBD2: part of, HDA PMID:16217013
- ERCC8: part of, IDA PMID:12732143
- SMAD5: part of, IDA PMID:23610558
- PPP5C: part of, IDA PMID:23184943
- SLC51B: part of, IBA; IEA
- RPL10: part of, IDA PMID:10508860
- VPS35L: part of, IDA PMID:28892079
- HTT: part of, IMP PMID:17947297; IDA PMID:18922795
- CFHR1: part of, IDA PMID:23487775; IEA
- TRPS1: part of, IMP PMID:15491138
- MALT1: part of, IDA PMID:15125833; IDA (part of dendritic cell) PMID:22267217; IEA
- NFE4: part of, IDA PMID:11003662; IMP PMID:15273251; IMP PMID:16263792
- MTA2: part of, HDA PMID:16217013
- CITED2: part of, IMP PMID:14594809
- HDAC1 (histone deacetylase 1): part of, HDA PMID:16217013; IDA PMID:28046085; IEA
- EGFR: part of, IDA PMID:20878056
- PXMP2: part of, IDA PMID:18174172
- RAD51AP2: part of, IMP PMID:16990250; IBA
- TMEM147: part of, IDA PMID:20538592
- ZMPSTE24: part of, IDA PMID:28246125
- NR4A2: part of, TAS PMID:16243425
- NPHS2 (NPHS2 stomatin family member, podocin): part of, IDA PMID:17675666
- QARS1: part of, IMP PMID:11096076
- XPO1: part of, IDA PMID:10557333; IDA PMID:29666234
- ZC3H12A: part of, IDA PMID:25861989
- APAF1: part of, IDA PMID:11821383
- MEN1: part of, IDA PMID:15199122
- BMP6: part of, IDA PMID:31800957
- RAN: part of, IMP PMID:10557333; IDA PMID:11336674
- KMT2E: part of, IDA PMID:23629655; IDA PMID:26678539
- RAD51AP1: part of, IMP PMID:16990250
- KIF11: part of, IPI with RBM10, MYSM1, KAT2B PMID:17707232
- DTX3L: part of, IDA PMID:24790097; IDA PMID:26479788
- PEX11A: part of, IDA PMID:20826455
- TJP1: part of, IDA (part of microvascular endothelial cell) PMID:25753039
- VCPKMT: part of, IDA PMID:23349634; IBA; IEA
- CAMKMT (calmodulin-lysine N-methyltransferase): part of, IDA PMID:23349634; IEA
- MITF (melanocyte inducing transcription factor): part of, IDA PMID:20530484
- CIRSR: part of, IDA PMID:20873783
- DDB2: part of, IDA PMID:12732143
- CGNL1: part of, IDA (part of microvascular endothelial cell) PMID:25753039
- F9: part of, IPI PMID:2592373
- SPTB: part of, IDA PMID:16060676
- DAZAP2: part of, IDA PMID:10857750
- MFF: part of, IDA PMID:18353969
- H3C1: part of, IDA PMID:14718166
- ZNRF2: part of, IDA PMID:22797923
- EPS8L2: part of, IDA PMID:14565974
- VCP: part of, IDA PMID:21822278; IDA PMID:23349634; IEA
- PAK1 (p21 (RAC1) activated kinase 1): part of, IDA PMID:11864573; IDA PMID:11950598
- CDK8: part of, IDA PMID:22869755
- HIF1A: part of, IMP PMID:14594809; IMP PMID:15629713
- CASP8: part of, IDA (part of dendritic cell) PMID:22267217; IEA
- PKN1: part of, IDA PMID:23223530
- GIGYF2: part of, IDA PMID:20878056
- CD69: part of, IDA PMID:11101293
- METTL18 (methyltransferase 18, RPL3 N3(tau)-histidine): part of, IDA PMID:23349634; IEA
- WASF1: part of, IDA PMID:25097019
- DCTN1: part of, IDA PMID:19564404; IEA
- KHDC3L: part of, IDA PMID:26537248; IBA
- PADI4: part of, IMP PMID:15247907
- CEP97: part of, IDA PMID:24421332
- SLC7A1: part of, IDA PMID:28246125
- PEX11G: part of, IDA PMID:20826455
- MTMR8: part of, IDA PMID:22647598
- CXADR: part of, IDA PMID:17675666
- CNTF: part of, IDA PMID:7681218
- IFITM1: part of, IDA PMID:28246125
- BCR: part of, IDA PMID:23382219
- UBE2N: part of, IDA PMID:22797923
- CARD9: part of, IDA (part of dendritic cell) PMID:22267217
- UFL1 (UFM1 specific ligase 1): part of, IDA PMID:20531390
- DNAJC19 (DnaJ heat shock protein family (Hsp40) member C19): part of, IDA PMID:19564938; IDA PMID:20053669
- ATF4: part of, IDA PMID:20873783
- HAT1: part of, IDA (part of chromatin organization) PMID:14718166; IDA (part of DNA replication-dependent chromatin assembly) PMID:14718166
- SLC41A1: part of, IDA PMID:18367447
- CTNNB1: part of, IDA PMID:22083958
- FIS1: part of, IDA PMID:17408615; IDA PMID:18353969; IDA PMID:20826455
- SMARCB1: part of, HDA PMID:16217013
- LSM4: part of, IDA PMID:15905169
- RPL11: part of, IDA PMID:15314173
- RETREG3: part of, IDA PMID:28246125
- CEP290: part of, IDA PMID:24421332
- ZNF703: part of, IDA PMID:21328542
- CNOT9: part of, IDA PMID:20878056
- KLK3: part of, IDA (part of seminal fluid) PMID:8665956
- EPS8L1: part of, IDA PMID:14565974
- CDK5RAP3: part of, IDA PMID:20531390
- ESAM: part of, IDA (part of endothelial cell of umbilical vein) PMID:26607202
- PARD3B: part of, IDA PMID:16458856
- RPL23: part of, IMP PMID:15314173; IDA PMID:19160485
- CALM3: part of, IDA PMID:19855925
- PYHIN1: part of, IMP PMID:16479015
- PARP9: part of, IDA PMID:26479788
- CALM1: part of, IDA PMID:19855925
- CASP1: part of, IMP PMID:11536016; IMP PMID:11821383; IMP PMID:15383541; IDA PMID:16920334
- CARD8 (caspase recruitment domain family member 8): part of, IDA PMID:11821383
- CTDP1: part of, IMP PMID:12732728
- CARD18: part of, IDA PMID:11536016; IDA PMID:11821383; IDA PMID:15383541; IEA
- RPS7: part of, IMP PMID:17310983; IDA PMID:20873783
- LTF (lactotransferrin): part of, IDA (part of seminal fluid; part of cell surface; part of sperm) PMID:17567961
- CASP9: part of, IDA PMID:11821383
- PEX14: part of, IDA PMID:19584060; ISS; IEA
- ALK: part of, IDA PMID:23382219
- SMARCD2: part of, HDA PMID:16217013
- SMARCC1: part of, HDA PMID:16217013
- ITGB3: part of, IDA (part of platelet) PMID:15344881
- RAD51 (RAD51 recombinase): part of, IDA PMID:16990250; IDA PMID:26833090
- USP28: part of, IDA PMID:17873522
- CAV2: part of, IDA PMID:24013648; IEA
- CFHR2: part of, IDA PMID:23487775; IEA

Genes annotated directly: part of, IEA (158):
ADAM2 ADGRV1 AKAP6 AMELX AMN ANKRD1 ARK2C ATXN1 AXIN1 AXIN2 B4GALT1 BCKDHB BECN1 BIRC2 BIRC3 BIRC8 C1QL2 C1QTNF2 C1QTNF3 C1QTNF5 C1QTNF6 C3 CAD CALR CAV3
CCM2 CD2 CD44 CD63 CDC20 CDX2 CHRNA2 CIC CLNK COMP COPS2 COPS4 COPS7A COPS7B CPLX1 CPS1 CRB3 CRKL CTNNBIP1 DDX20 DENR DPH1 DPH2 DPH3 DPYSL5
DYRK2 EIF3A EIF3E EIF3L EIF3M EP300 ERN1 FADD FER FLT3 FYB1 GDI1 GIT1 GRIA1 GRIN3A GUCY1B1 HDAC5 HDAC6 HES1 HNRNPAB HSF1 HTRA2 ITPR1 JUND KEAP1
KPNB1 KRIT1 KRT18 LALBA LENG8 MAPK6 MAPK8IP2 MAPKAPK5 MCM3AP MED20 METTL21EP MREG MYD88 NCOR2 NCSTN NDN NDUFA5 NFE2L1 NR0B2 NUP58 P2RX1 PANX1 PARD6B PCF11 PCID2
PDCL3 PDHA1 PDSS1 PDSS2 PLCB1 PLN PPFIA1 PPIE PRKAA1 PRKAB1 PRKAG1 PRKCA PRKN PRMT5 PRPF3 PSMD11 PSMD6 PSMD8 PXK QTRT1 QTRT2 RBM17 RBP4 RFC1 RFC3
RGS4 RYR1 SAC3D1 SALL4 SCAP SIGLEC15 SIN3A SIPA1 SIRT1 SLC22A6 SLC27A5 SLC51A SMAD4 SOST SPP2 SPTBN1 SREBF1 SSBP3 STAU1 STAU2 STRN4 STX1A TAB1 TAL1 TP63
TRAF2 TRPC4 TTN TTR TUBB UVRAG XIAP YWHAB

Genes annotated directly: part of, ISS (13):
- ATP5IF1 (ATP synthase inhibitory factor subunit 1)
- CDON (cell adhesion associated, oncogene regulated)
- CRTAP (cartilage associated protein)
- NOS1 (nitric oxide synthase 1)
- MAGI2 (membrane associated guanylate kinase, WW and PDZ domain containing 2)
- PPIB (peptidylprolyl isomerase B)
- BOC (BOC cell adhesion associated, oncogene regulated)
- PAX2 (paired box 2)
- RAPGEF2 (Rap guanine nucleotide exchange factor 2)
- UPK1A (uroplakin 1A)
- RPH3A (rabphilin 3A)
- ATP2B4 (ATPase plasma membrane Ca2+ transporting 4)
- KIDINS220 (kinase D interacting substrate 220)

Genes annotated directly: part of, ISS; IEA (9):
LHX1, BSND, HOXA11, STXBP1, NTRK1, LDB1, STRN3, CAPN3, ID2

Genes annotated directly: part of, IBA (4):
- HSP90AA2P (heat shock protein 90 alpha family class A member 2, pseudogene)
- HSP90AB3P (heat shock protein 90 alpha family class B member 3, pseudogene)
- HSP90AB4P (heat shock protein 90 alpha family class B member 4, pseudogene)
- HSP90AB2P (heat shock protein 90 alpha family class B member 2, pseudogene)

Genes annotated directly: part of, IDA (16):
CISD2 FAM186B KLC2 BTBD1 CNST NAT9 HIGD1A SPATS2L WIPI2 FBXO7 TOMM40L MYH2 SSX2IP STRA6 GPN3 UBQLN1

GO term: protein-containing complex
A stable assembly of two or more macromolecules, i.e. proteins, nucleic acids, carbohydrates or lipids, in which at least one component is a protein and the constituent parts function together.
Identifier: GO:0032991
Synonyms: macromolecular complex; macromolecule complex; protein containing complex
Parent terms: is a cellular_component
Child terms with annotated genes: HIR complex (4); condensin complex (8); origin recognition complex (8); gamma-tubulin complex (18); inner kinetochore (17); outer kinetochore (20); Prp19 complex (14); radial spoke (18); radial spoke head (5); radial spoke stalk (3); polkadots (2); polycystin complex (2); stereocilia ankle link complex (6); MAML1-RBP-Jkappa- ICN1 complex (3); zona pellucida receptor complex (8); collagen trimer (46); DNA replication factor C complex (5); transcription regulator complex (562); hemoglobin complex (11); proteasome regulatory particle (22); eukaryotic translation initiation factor 2 complex (5); eukaryotic translation initiation factor 3 complex (16); eukaryotic translation elongation factor 1 complex (5); nascent polypeptide-associated complex (5); troponin complex (9); muscle thin filament tropomyosin (4); microtubule associated complex (162); Arp2/3 protein complex (9); axonemal nexin link (11); spectrin (9); cohesin complex (11); F-actin capping protein complex (8); proteasome activator complex (3); proteasome regulatory particle, base subcomplex (12); proteasome regulatory particle, lid subcomplex (10); prefoldin complex (7); myosin complex (58); translation release factor complex (3); proteasome core complex, beta-subunit complex (11); immunoglobulin complex (131); proteasome accessory complex (25); junctional membrane complex (9); intraciliary transport particle (25); intraciliary transport particle A (23); intraciliary transport particle B (18); nucleocytoplasmic transport complex (12); septin complex (13); SCAR complex (11); Ndc80 complex (4); Rad17 RFC-like complex (5); Mis6-Sim4 complex (1); G-protein beta/gamma-subunit complex (2); haptoglobin-hemoglobin complex (10); filamentous actin (30); mismatch repair complex (11); piccolo histone acetyltransferase complex (4); protein-DNA complex (208); protein-lipid complex (27); DNA recombinase mediator complex (7); CAF-1 complex (3)
